# endocytic

Organism: Homo sapiens
Source: Harmonizome dataset Phosphosite Textmining Biological Term Annotations
Set type: biological term
Association: protein-biological term associations by occurrence of biological term in abstracts of publications describing phosphosite on protein
Measurement: association by text-mining

Genes (78):
ADRB1, ADRB2, AKT1, AMPH, ANXA2, AP2B1, AP2M1, APPL1, AQP2, ARRB1, ARRB2, ATP1A1, AURKA, AVPR2, BACE1, CAV1, CD1D, CD4, CFL1, CLTB, CTTN, CYTH3, DAB1, DAB2, DNM1,
DNM2, DRD2, EGFR, EPOR, EPS15, EZR, FGFR2, FLOT1, FLOT2, FLT1, FRS2, FURIN, FYN, GABRG2, GJA1, GRIA2, IFNAR1, KCNJ1, KCNJ4, L1CAM, LMTK1, LRP1, LRP2, LRP4, LRP6,
LRRK1, MAPK1, MAPK3, MC1R, MMP14, MTMR2, MYO6, NTRK1, NUMB, OPRM1, PAM, PIK3C3, PIKFYVE, PRKCZ, PRKD1, PTK2, RAB11A, SDCBP, SH3BP4, SLC6A3, SLC9A5, SRC, SSTR2, STAT1, SYN2,
TFRC, TOM1L1, TRPM7
